Organism: Homo sapiens
Source: miEAA, miRWalk Organs mature

microRNAs (12):
- hsa-let-7a-5p
- hsa-let-7c-5p
- hsa-let-7c-3p
- hsa-let-7e-5p
- hsa-let-7d-3p
- hsa-let-7i-5p
- hsa-let-7d-5p
- hsa-miR-320a-3p
- hsa-let-7g-3p
- hsa-let-7i-3p
- hsa-let-7e-3p
- hsa-let-7g-5p

microRNA set: Erythrocytes
